# GCCCGCA

Organism: Gallus gallus
Source: miEAA, miRBase Seed family mature

microRNAs (1):
- gga-miR-12242-3p
